Set: RalA downstream regulated genes(Homo sapiens)
Species: Homo sapiens
Database: Harmonizome dataset WikiPathways Pathways 2014
Link: http://www.wikipathways.org/instance/WP2290_r79988
Set type: pathway

Genes (9):
CDC42, EXOC2, EXOC8, RAC1, RAC2, RAC3, RALA, RALBP1, YBX3
